Organism: Schizosaccharomyces pombe
Source: PomBase single-locus phenotype annotations

Genes whose perturbation gives this phenotype (8):
- bqt1 (bouquet formation protein Bqt1): bqt1delta (deletion, microscopy) PMID:16615890
- byr4 (two-component GAP Byr4): byr4delta (deletion, microscopy) PMID:24838944
- cam1 (calmodulin): cam1-22,117 (amino_acid_mutation, Not assayed or wild type, microscopy) PMID:20833892
- cdc16 (two-component GAP Cdc16): cdc16delta (deletion, microscopy) PMID:24838944
- dhc1 (dynein heavy chain, minus-end directed microtubule motor Dhc1): dhc1delta (deletion, microscopy) PMID:20298435
- spo13 (protein Spo13): spo13delta (deletion, microscopy) PMID:27630265
- spo15: spo15delta (deletion, microscopy) PMID:18550796
- spo7 (ArfGEF Spo7): spo7delta (deletion, microscopy) PMID:21775631

Further genes annotated to more specific terms (2):
cdc11, dli1

Phenotype: abolished protein localization to meiotic spindle pole body
A cell phenotype in which the localization of a protein to the meiotic spindle pole body is abolished.
Identifier: FYPO:0003542
Synonyms: abolished protein localisation to meiotic spindle pole body; abolished protein localization to meiotic SPB; protein localization to meiotic spindle pole body abolished
Parent terms: is a abnormal protein localization to meiotic spindle pole body; is a abolished protein localization during meiotic cell cycle
Child terms with annotated genes: abolished protein localization to meiotic spindle pole body during anaphase II (1); abolished protein localization to spindle pole body during karyogamy (1)
